Organism: Homo sapiens
Source: GenCC gene-disease validity submissions

Genes (1):
- CYLD (CYLD lysine 63 deubiquitinase): strong (autosomal dominant, Genomics England PanelApp)

Disease: trichoepithelioma, multiple familial, 1
Identifier: MONDO:0042977
